# chemical compound accumulation: increased (kynurenic acid)

Organism: Saccharomyces cerevisiae S288C
Source: Saccharomyces Genome Database phenotype annotations

Genes whose perturbation gives this phenotype (1):
- BNA2 (dioxygenase BNA2): overexpression, classical genetics, ~350-fold increase in kynurenic acid, a metabolite of the NAD+ (BNA) biosynthesis pathway, in middle PMID:32493904

Parent terms: is a chemical compound accumulation: increased
